Organism: Mus musculus
Source: Mouse Genome Informatics, Mammalian Phenotype annotations of single-gene genotypes

Genes whose perturbation gives this phenotype (10):
- Cxcl13 (C-X-C motif chemokine ligand 13): Cxcl13<tm1Cys>/Cxcl13<tm1Cys> PMID:10917533
- Cxcr5 (C-X-C motif chemokine receptor 5): Cxcr5<tm1Lipp>/Cxcr5<tm1Lipp> PMID:10917533
- Ikzf1 (IKAROS family zinc finger 1): Ikzf1<tm1Kge>/Ikzf1<tm1Kge> PMID:7923373; Ikzf1<tm2Kge>/Ikzf1<tm2Kge> PMID:8986714; Ikzf1<tm2.1Smale>/Ikzf1<tm2.1Smale> PMID:24013668
- Lta (lymphotoxin A): Lta<tm1Dch>/Lta<tm1Dch> PMID:8171322; Ltb/Tnf/Lta<tm1Dvk>/Ltb/Tnf/Lta<tm1Dvk> PMID:12446781
- Ltb (lymphotoxin B): Ltb<tm1Kpf>/Ltb<tm1Kpf> PMID:9256477; Ltb/Tnf<tm1.1Dvk>/Ltb/Tnf<tm1.1Dvk> PMID:10586051; Ltb/Tnf/Lta<tm1Dvk>/Ltb/Tnf/Lta<tm1Dvk> PMID:12446781
- Map3k14 (mitogen-activated protein kinase kinase kinase 14): Map3k14<tm1Rds>/Map3k14<tm1Rds> PMID:11251123; Map3k14<tm1.2Gne>/Map3k14<tm1.2Gne> PMID:26116508
- Nfkb1 (nuclear factor of kappa light polypeptide gene enhancer in B cells 1, p105): Nfkb1<tm1Sley>/Nfkb1<tm1Sley> PMID:19060899
- Nfkb2 (nuclear factor of kappa light polypeptide gene enhancer in B cells 2, p49/p100): Nfkb2<Lym1>/Nfkb2<+> PMID:18025196; Nfkb2<Lym1>/Nfkb2<Lym1> PMID:18025196
- Tnf (tumor necrosis factor): Ltb/Tnf<tm1.1Dvk>/Ltb/Tnf<tm1.1Dvk> PMID:10586051; Ltb/Tnf/Lta<tm1Dvk>/Ltb/Tnf/Lta<tm1Dvk> PMID:12446781
- Tox (thymocyte selection-associated high mobility group box): Tox<tm1.1Kay>/Tox<tm1.1Kay> PMID:20818394

Phenotype: absent inguinal lymph nodes
absence of the lymph nodes normally located in the groin area
Identifier: MP:0009622
Parent terms: is a abnormal inguinal lymph node morphology
